Organism: Macaca mulatta
Source: Gene Ontology annotations
Aspect: biological process
Evidence codes: IEA electronic annotation

Genes annotated directly: involved in, IEA (4):
ROCK1, DYRK1A, TMED10, ROCK2

Further genes annotated to more specific terms (26):
- SORL1 (sortilin related receptor 1)
- CHRNA7 (cholinergic receptor nicotinic alpha 7 subunit)
- PRNP (prion protein)
- ADAM10 (ADAM metallopeptidase domain 10)
- IFNG (interferon gamma)
- EFNA1 (ephrin A1)
- RTN4 (reticulon 4)
- RTN3 (reticulon 3)
- GDPD5 (glycerophosphodiester phosphodiesterase domain containing 5)
- RTN1 (reticulon 1)
- SLC2A13 (solute carrier family 2 member 13)
- GSAP (gamma-secretase activating protein)
- EPHA4 (EPH receptor A4)
- IFNGR1 (interferon gamma receptor 1)
- TNF (tumor necrosis factor)
- CLU (clusterin)
- GGA3 (golgi associated, gamma adaptin ear containing, ARF binding protein 3)
- APOE (apolipoprotein E)
- IGF1 (insulin like growth factor 1)
- CASP3 (caspase 3)
- PICALM (phosphatidylinositol binding clathrin assembly protein)
- BIN1 (bridging integrator 1)
- PIN1 (peptidylprolyl cis/trans isomerase, NIMA-interacting 1)
- RTN2 (reticulon 2)
- RECK (reversion inducing cysteine rich protein with kazal motifs)
- ABCG1 (ATP binding cassette subfamily G member 1)

GO term: regulation of amyloid-beta formation
Any process that modulates the frequency, rate or extent of amyloid-beta formation.
Identifier: GO:1902003
Synonyms: regulation of beta-amyloid formation
Parent terms: is a regulation of amyloid precursor protein catabolic process
Regulates: regulates amyloid-beta formation
Child terms with annotated genes: positive regulation of amyloid-beta formation (14); negative regulation of amyloid-beta formation (16)
